Organism: Homo sapiens
Source: ChEA3 tissue library, liver
Content: genes co-expressed with the factor in samples of this tissue

Co-expressed genes (300):
SMAD5, PCDHGC5, NEURL3, ITGB8, SLC13A1, PCDHGA2, RP11-57B24.1, SCD5, SULT1C4, AK3P5, WWTR1, DNAH10OS, GABBR1, TMEM130, NPHP1, SPATA12, PKHD1, NUAK2, ZDHHC1, LACRT, BICC1, RGS4, SCTR, VPS41, SPRY4,
RNF19A, SLC4A3, RP11-71C5.2, DCDC2, RP3-508D13.1, PABPC1P9, Z95704.3, AC098824.6, LRRIQ1, CHMP3, CEP89, PMEPA1, KIAA0753, ORAI2, FLG2, PHLDB1, CCDC74B, SNAP25, GH1, PGAM1P6, TAB3P1, SH3RF1, CASP3P1, CXCL6, TMEM270,
RAB3IP, DRC3, AC005237.2, GLIS3, MTCO2P27, TPPP3, CCDC74A, SPP1, SPEF2, DSEL, DGKH, RGS17, ARMC2, LRRC49, OXTR, ATF7, AP3M2, TNFAIP8, PFKFB3, GAPDHP33, BMPR1AP1, MINDY2, PCDHB14, ELOA2, AC063976.7,
DOCK7, GJC1, MAP4K5, LRRFIP1, IQUB, MFSD6, PLXDC2, ZFP36L1, SEL1L3, AKT3, BHLHE41, IFT81, PGM2L1, PCDHGB3, DYNC1I2, CLIP2, TACC1, PALS2, RUSC2, DSE, MAPK10, RBBP8, RAPGEF5, DNAAF9, ITGA2,
MRTFA, PHTF2, RP1-91J24.1, CDH6, CLDN9, NME5, TMOD2, PTPN12, PIWIL4, SH3GLB1, RP11-57B24.2, ADAM1A, CACNB3, LTBP1, PDLIM7, LRP12, CLCF1, RASAL2, DNAH7, C6orf141, KIAA0408, SPRED1, TAX1BP1, CRYAB, ADAMTS16,
RNF24, PANX1, TPM1, PCDHGA11, CEP15, SMAD3, KBTBD13, ARHGAP21, KCTD10, TGFB1I1, CHIC1, ISLR, RP11-487I5.4, PNMA1, RERG, ZC2HC1A, PALLD, GCSAM, NRP1, IGFBP7, SRPX2, CFAP221, SPRED3, CTC-571O20.1, KRT75,
ARNT2, RP11-244H3.4, PDGFC, BICD1, TLCD5, RP11-481N16.1, EVC, KLF7, RPL7P22, PDLIM4, POU2F2, PRKCA, ULK2, SMIM3, ACTN1, HIVEP2, TNFRSF19, MTCO1P19, THBS2, RSF1, SFXN3, PKD2, ZNF292, RBMS2, ARHGEF17,
CTD-3030D20.1, BBS1, GNA13, HNRNPA3P7, MITF, KBTBD2, MBD5, RP11-149F8.4, SH2D3A, KLF3P1, PCDHGA6, RP11-382A20.3, CXCL8, SSC5D, COL4A2, CBL, TNFAIP6, MSRB3, RP11-207F8.1, CDKN1A, CTTNBP2NL, ADAM17, ZCCHC7, TPGS2, EDIL3,
SPEG, SLC34A2, EPS8, ATP10A, ACVR1, RP11-709A23.2, UBASH3B, RIPK2, SLC39A6, NABP1, DNAAF11, WDR41, MTCL3, PURB, ZSWIM6, PCDHB13, MYL9, CFAP36, SEMA3E, LZTS1, COMP, MAML2, MSANTD3, PCDHGA12, FGD6,
MTCL1, JAM3, DACT3, FMNL3, BICD2, KB-226F1.5, RPGRIP1L, NEK11, MTPN, RPA4, GCC2, MGP, VEZT, ARID5B, PRICKLE1, POPDC1, SRPK2, PPP1R18, NIN, CEP112, F2R, EPHA10, SOCS5, SSBP2, AFAP1,
ELK3, LSAMP, B3GALT2, PPP1CB, TCF12, AC112229.1, DSTN, AC073410.1, FBXL2, APP, ATP6V1G2, LCA5, NEO1, CAMSAP2, MAP4, CAP1, PTPRE, KCTD9, NALF1, DDR2, RP11-384B12.3, TMEM132A, MAP4K3, GNPDA2, DZIP1,
SVIL, AQP1, LEPROT, ARMC9, PHF20, RGPD5, SMNDC1, TREM1, RAI1, CH507-154B10.3, PARD3, CERS5, TWSG1, AMPH, TBC1D19, SEPTIN2, RP11-632K21.3, TNC, LRRC27, FHOD1, HLA-DQB2, VEZF1, LTBP2, CDR2, HECTD2

Transcription factor: CREB5 (cAMP responsive element binding protein 5)
